GO term: 4-galactosyl-N-acetylglucosaminide 3-alpha-L-fucosyltransferase activity
Species: Homo sapiens
Database: Gene Ontology annotations
Description: Catalysis of the reaction: GDP-beta-L-fucose + beta-D-galactosyl-(1,4)-N-acetyl-D-glucosaminyl-R = GDP + 1,4-beta-D-galactosyl-(1,4)-[alpha-L-fucosyl-(1,3)]-N-acetyl-D-glucosaminyl-R.
Identifier: GO:0017083
Synonyms: galactoside 3-L-fucosyltransferase activity
Parent terms: is a alpha-(1->3)-fucosyltransferase activity
Aspect: molecular function
Evidence codes: EXP inferred from experiment; IBA biological aspect of ancestor; IDA direct assay; IEA electronic annotation; IMP mutant phenotype

Genes annotated directly (6):
- FUT9 (fucosyltransferase 9): enables, IMP PMID:10622713; IDA PMID:11278338; IMP PMID:12107078; IDA PMID:18395013; 6 more
- FUT6 (fucosyltransferase 6): enables, IDA PMID:17604274; IDA PMID:29593094; IDA PMID:9363434; IEA; 1 more
- FUT4 (fucosyltransferase 4): enables, IDA PMID:11278338; EXP PMID:1716630; IDA PMID:1740457; IMP PMID:23192350; 4 more
- FUT7 (fucosyltransferase 7): enables, IDA PMID:9473504; IBA; IEA
- FUT5 (fucosyltransferase 5): enables, IDA PMID:14718375; IDA PMID:1740457; IDA PMID:17604274; IDA PMID:29593094; 4 more
- FUT3 (fucosyltransferase 3 (Lewis blood group)): enables, IMP PMID:10211701; IMP PMID:11058871; IDA PMID:12668675; IDA PMID:1740457; 5 more
